Organism: Mus musculus
Source: Gene Ontology annotations
Aspect: biological process
Evidence codes: IMP mutant phenotype; ISO sequence orthology

Genes annotated directly (4):
- Ehd3 (EH-domain containing 3): involved in, IMP PMID:25825486
- Stac (src homology three (SH3) and cysteine rich domain): involved in, IMP PMID:29467163
- Stac2 (SH3 and cysteine rich domain 2): involved in, IMP PMID:29467163
- Stac3 (SH3 and cysteine rich domain 3): involved in, IMP PMID:27621462; IMP PMID:29467163

Genes annotated directly: involved in, ISO (8):
- Cacnb4
- Kcne1
- Snap25 (synaptosomal-associated protein 25)
- Kcne3
- Cacna2d1
- S100a1 (S100 calcium binding protein A1)
- Kcne2
- Cacnb3

Further genes annotated to more specific terms (2):
Fgf14, Nipsnap2

GO term: positive regulation of voltage-gated calcium channel activity
Any process that activates or increases the frequency, rate or extent of voltage-gated calcium channel activity.
Identifier: GO:1901387
Synonyms: activation of depolarization-activated voltage gated calcium channel activity; activation of depolarization-activated voltage-gated calcium channel; activation of depolarization-activated voltage-gated calcium channel activity; activation of voltage gated calcium channel activity; activation of voltage-dependent calcium channel activity; activation of voltage-gated calcium ion channel activity
Parent terms: is a regulation of voltage-gated calcium channel activity; is a positive regulation of cation channel activity
Child terms with annotated genes: positive regulation of high voltage-gated calcium channel activity (3)
